Organism: Homo sapiens
Source: ChEA3 tissue library, cervix
Content: genes co-expressed with the factor in samples of this tissue

Co-expressed genes (300):
BMAL2 TP63 C1orf116 RP11-402P6.12 ADGRF4 BNC1 ZBED2 CYP2J2 PPP4R4 CDH3 ITGB6 CYP24A1 GPR87 KDF1 CDC50B MAJIN SLFN13 GALNT3 CGB8 EHF AFAP1L2 PPP1R14C SERPINB7 S100A2 RAB38
PCNPP3 IL36G EDARADD C14orf39 COL22A1 BNIP3P4 BEX1 EFNB2 GINS1 ALDH1A3 FGFBP1 CAV2 STEAP1B CXorf49 CXorf49B PTBP3 LAMC2 S100A14 SERPINA5 ARB2BP RPSAP52 TGFA RPS26P4 F3 RGS20
TMEM125 SDC4 VEGFC RPL7AP28 ELAVL2 TSPAN16 ANXA8 TMEM171 ALCAM TACSTD2 CPNE4 RP11-478C6.6 NET1 TJP2 APCDD1L CDHR1 GOLT1A COL17A1 DCBLD2 HCG4 HSPE1P3 FDX1P1 GCNT1 RSPO4 TBX18
SERPINB5 ARL4C INPP4B CGB7 EVA1A FLRT3 PTPRZ1 YWHAZ ASIC2 RBM11 HSF2BP BLCAP ARSI STEAP1 TNFRSF6B ANKRD20A10P CDK15 KRTAP2-3 C18orf54 NRCAM BIK AD000091.3 CXCL1 WIF1 SEMA7A
KLF7 FOXD1 FGF5 PTPN1 PLPPR5 NTF4 TSPAN1 ETS1 CLDN7 ZNF878 RP11-83M16.3 F11R CAV1 SLC2A9 TRNP1 P2RY2 SH2D5 LNX2 MTSS1 BEX2 OR2W3 RIPK4 KCNQ5 TFPI2 FAM3C2P
EMP1 ITCH CLTRN ESRP1 RMI1 ELK3 GPR180 CTCFL B3GNT5 RP11-85G20.2 ITGA6 ACTBL2 AC087762.1 C7orf57 CRYBG1 NHLRC1 GS1-44D20.1 GJB2 GABRA5 MATN3 HMGN2P31 LAMA3 VSTM2L MRGPRX3 OVOL2
PNLIPRP3 MBOAT2 CTSV QRFPR EMB CBLC MYO1B SDR42E1 GPAT2 ARHGAP29 GSTP1 MYH16 HTR7 FHOD3 PFN2 BMS1P15 BCRP4 OCIAD2 EPCAM STK24P1 SOX9 CDS1 ZNF560 CGB2 INSYN2B
FAM3C LRRC8C IGF2BP2 AL590763.16 XDH GSTCD EFNB1 MDFI CST6 ARF6 ZNF732 GPR19 PPIAP9 GALNT14 IGFBPL1 ARHGEF35 GJB3 PTHLH SMOC2 CDC42 CYCSP39 RP11-1070B7.2 B4GALT5 WNT9A GYG1P3
BNIP3P17 CTB-60B18.15 CTC-454I21.3 MOB3B CD2AP SMC1B UBA6 PPARD JAG1 CAMK2N1 ANXA3 SORCS3 PHYHIPL NAA20 PLXNA2 BTC UAP1 C1orf74 LCE3E RBM46 MRPL30P1 BMS1P13 PDLIM1 SEC14L2 NPBWR1
SFN KRT6A LAMB3 SPCS3 ZNF518B SRC RNF152 PPP4R1 PALM2AKAP2 RAB22A UGCG TUBAL3 CTNND1 PTPN20 RNF19B IFNLR1 GCK ANXA2 CDH1 KRT16P5 SOX15 EXOC5 FKBP1A SQOR PRNP
RPL29P19 ACTG1P11 ACTG1P2 LPAR3 EPHB2 NKX2-4 TPT1P6 HNRNPA1P26 FAM110C LHX1 ALOXE3 EEF1A1P27 CTSC CLDN1 HMGA1P1 ADRB2 STON2 GNA15 ADAM19 RPL41P2 MAP3K9 CNTNAP3P2 FBXL21P HMGA2 SERPINB2
SOX30 PAK2 AC079776.4 FAM111A INAVA RPL36AP15 SPINT2 IGKV1OR-2 GYG1P1 TMCC3 DCK RP11-420K14.3 TPT1P5 LRATD1 ZNF670 KRT5 VAPB DUX4L34 THBS1 RIPPLY2 GPR68 BTBD7 NETO1 ARG2 DLGAP5

Transcription factor: IRF6 (interferon regulatory factor 6)
